Gene set: intrinsic cardiomyopathy
Species: Homo sapiens
Database: Harmonizome dataset GWASdb SNP-Disease Associations
Description: A cardiomyopathy that is characterized as weakness in the muscle of the heart that is not due to an identifiable external cause. (Human Disease Ontology, DOID_0060036)
Link: http://jjwanglab.org/gwasdb/gwasdb2/gwasdb2/go_trait/DOID:0060036
Set type: disease
Association: gene-disease associations by manual GWAS curation
Measurement: genetic association by data aggregation from genome-wide association and other genetic association studies

Genes (75):
AKAP13, HSPB7, BAG3, ZBTB17, RYR1, COL17A1, HCG22, ESRRG, RUNX1, ADD2, LMNTD2, DHX16, RAF1, FGF1, DYNC2H1, RPS6KA1, WWOX, CNKSR3, LDLRAD3, EXT1, PAIP2B, ZNF204P, RBMS3, FBXL18, DYSF,
PHF11, SCN11A, MARCHF1, AKAP6, TDP2, DNAJC7, SHISA9, ARMC2, NCAM2, APCDD1L, CTNNA3, NRP1, KCNB2, CALCR, VWC2L, SCARA3, SOX5, DPYD, EPB41L4A, SLC35F3, MCTP2, SEZ6L, LOC145845, BMERB1, NELL1,
ROBO2, PPP6R1, XDH, CHN2, PPARD, ERBB4, PLCG2, CDHR5, MPZL1, LINC02873, SPATA17, LHFPL3, RASSF8, CDH18, TMEM258, GLRX3, PSORS1C3, DCDC2, COL25A1, KCNIP4, FHIT, LIN7A, FADS2, LOC100507462, SIPA1L1
